smooth muscle dense body
Macaca mulatta, Gene Ontology annotations

Electron-dense region associated with a smooth muscle contractile fiber.

Identifier: GO:0030486
Parent terms: is a cellular anatomical structure; part of smooth muscle contractile fiber
Aspect: cellular component
Evidence codes: ISS sequence or structural similarity

Genes annotated directly (1):
- ACTN1 (actinin alpha 1): located in, ISS
